# 11562467-Table3

Organism: Homo sapiens
Source: Harmonizome dataset GeneSigDB Published Gene Signatures
Set type: PubMedID
Association: gene-PubMedID associations by PubMedID of publication reporting gene signature
Measurement: association by data aggregation

Genes (70):
INPP4B, BTG2, MEIS3, PTP4A2, S100A9, IDUA, GATA3, CPB1, TIMP3, RBBP8, NME3, MAPT, KRT18, CIRBP, MYB, NAT1, GLUL, HOXB2, XBP1, TCEAL1, ENO1, ITGB5, RARRES1, HPN, HSPB1,
NFIB, MARF1, IGFBP2, SERPINB5, TFF3, COX6C, CCNH, BTF3, KRT8, FAM30A, UGCG, EMP2, ATF4, IGFBP4, CTSC, CRYAB, GSTP1, IFITM2, GPX4, TRIP13, POLD4, CBFB, AR, CRIP1, MSN,
CST3, WWP1, FBP1, SRD5A1, ESR1, FUCA1, U2AF1, BCL2, NPY1R, SRPK1, P2RX4, SERPINA3, SLPI, TFF1, SERPINB6, LDHB, TM9SF1, CDC20, DHPS, NUMA1

Study: PMID:11562467
Link: http://genesigdb.org/genesigdb/signaturedetail.jsp?signatureId=11562467-Table3
